MP:0003409 decreased width of hypertrophic chondrocyte zone
Mus musculus, Enrichr library MGI Mammalian Phenotype 2017

Set type: genes associated with a phenotype

Genes (35):
Xylt1, Mgp, Fgfr3, Smpd3, Thra, Sik3, Lgals3, Csgalnact1, Nppc, Twsg1, Igf1, Nlrp3, Ror2, Ghr, Creb3l2, Evc2, Evc, Spred2, Intu, Kdm6b, Fgfr2, Fosl2, Itga10, Col2a1, Ihh,
Egr2, Prrx1, Dym, Papss2, Prkcd, Pkd1, Mex3c, Ift80, Snap25, Flnb
